# Decreased Fibroblast Proliferation MP:0011704

Organism: Mus musculus
Source: Enrichr library MGI Mammalian Phenotype Level 4 2024
Set type: genes associated with a phenotype
Resource: http://www.informatics.jax.org/

Genes (97):
Dnm1l, Itgb1, Lzts1, Atm, Ctc1, Rad54l2, Stag1, Fxn, Rnaseh2b, Oga, Gcn1, Med31, Katnb1, Nbn, Ppp1r13l, Lyar, Clpp, Mcm4, Skil, Ptk2, Babam2, Mcm9, Cripto, Eif3e, Nedd4,
Trap1, Mif, Jund, Brca1, Rheb, Slk, Shmt2, Phc2, Psme3, Sirt2, Prmt6, Rnf8, Btrc, Dcun1d1, Ptges3, Pdgfrb, Ncoa4, Sertad2, Sod1, Fn1, Slc7a11, Mapk3, Lig4, Rbm3, Kat2a,
Kmt2a, Cd44, Dkc1, Hat1, Fen1, Lig1, Rpl29, Ercc6l, Tln2, Med1, Ube2o, Topors, Jun, Pole4, Inca1, Ep300, Ncoa6, Cbx2, Txnrd2, Patz1, Glrx3, Dph1, Mcm8, Arhgap1, Smarcal1,
Brca2, Igfbp7, Cirbp, Kif18a, Polb, Raf1, Recql, Hdgfl2, Ggct, Gnl3, Stip1, Npm1, Ybx1, Fndc3b, Bub1, Myc, Pik3cb, Lmna, Aktip, Dsg2, Hspb1, Wasl
